Organism: Homo sapiens
Source: miEAA, miRPathDB GO Cellular component mature

microRNAs (14):
hsa-miR-1-3p, hsa-miR-1296-5p, hsa-miR-133a-3p, hsa-miR-222-3p, hsa-miR-29a-3p, hsa-miR-29b-3p, hsa-miR-30a-5p, hsa-miR-324-3p, hsa-miR-361-5p, hsa-miR-451a, hsa-miR-484, hsa-miR-615-3p, hsa-miR-6831-3p, hsa-miR-941

microRNA set: cytoplasmic vesicle lumen
